AP2A1 (Homo sapiens): relations recorded in MSigDB transcription factor motif sets

AP2A1 has its expression controlled by DDIT3; NRF1; SP1; STAT6.